# sulpiride

Organism: Homo sapiens
Source: DSigDB
Evidence: ChEMBL activity

Targets (7):
- DRD2 (dopamine receptor D2)
- DRD3 (dopamine receptor D3)
- CYP2C9 (cytochrome P450 family 2 subfamily C member 9)
- CYP3A4 (cytochrome P450 family 3 subfamily A member 4)
- CYP1A2 (cytochrome P450 family 1 subfamily A member 2)
- CYP2C19 (cytochrome P450 family 2 subfamily C member 19)
- CYP2D6 (cytochrome P450 family 2 subfamily D member 6 (gene/pseudogene))
